Bromodomain adjacent to zinc finger 2A (BAZ2A)
Therapeutic Target Database, literature-reported target

Gene: BAZ2A
Synonyms: hWALp3; Transcription termination factor I-interacting protein 5; Tip5; TTF-I-interacting protein 5; KIAA0314; Bromodomain adjacent to zinc finger domain protein 2A
Function: In the complex, it plays a central role by being recruited to rDNA and by targeting chromatin modifying enzymes such as HDAC1, leading to repress RNA polymerase I transcription. Recruited to rDNA via its interaction with TTF1 and its ability to recognize and bind histone H4 acetylated on 'Lys-16' (H4K16ac), leading to deacetylation of H4K5ac, H4K8ac, H4K12ac but not H4K16ac. Specifically binds pRNAs, 150-250 nucleotide RNAs that are complementary in sequence to the rDNA promoter; pRNA-binding is required for heterochromatin formation and rDNA silencing. Essential component of the NoRC (nucleolar remodeling complex) complex, a complex that mediates silencing of a fraction of rDNA by recruiting histone-modifying enzymes and DNA methyltransferases, leading to heterochromatin formation and transcriptional silencing.

Drugs by highest clinical status
Investigative: BAZ2-ICR (inhibitor); GSK2801 (inhibitor)
